# cell wall morphology: abnormal

Organism: Saccharomyces cerevisiae S288C
Source: Saccharomyces Genome Database phenotype annotations

The size, shape, or appearance of the cell wall.

Genes whose perturbation gives this phenotype (47):
- OCH1 (initiation-specific alpha-1,6-mannosyltransferase): null, classical genetics, reduced levels of mannan PMID:33364531
- FLO11 (Flo11p): null, classical genetics, increased cell wall perforation relative to the null mutant; reduced by overexpression of CHS2 PMID:39245192; null, classical genetics, increase in the content of α-glucan, β-1,3 and β-1,6 glucans, and total glucan PMID:39907841
- CHS1 (chitin synthase CHS1): null, classical genetics, increased cell wall perforation relative to the null mutant; reduced by overexpression of CHS2 PMID:39245192
- TEP1 (putative phosphatidylinositol-3,4,5-trisphosphate 3-phosphatase): null, homozygous diploid, 2-fold reduction of dityrosine levels in spore walls PMID:11070083
- UTR2 (chitin transglycosylase UTR2): null, classical genetics, increase in the content of α-glucan but only slightly altered levels of β-1,3 and β-1,6 glucans and  PMID:39907841
- PUN1 (Pun1p): null, classical genetics, reduced beta-glucan layer PMID:21223946
- PAN1 (actin cytoskeleton-regulatory complex protein PAN1): conditional, classical genetics, permissive temperature (24°C), budded cells contains aberrant multilayered, thicker cell walls PMID:10594004
- FYV10 (glucose-induced degradation complex subunit FYV10): null, systematic mutation set PMID:12663529
- END3 (End3p): null, classical genetics, permissive temperature (24°C), budded cells contains aberrant multilayered, thicker cell walls PMID:10594004
- CCW12 (Ccw12p): null, classical genetics, inner glucan layer is thicker with irregular depositions of wall material; outer mannan layer is les PMID:17315267; null, classical genetics, Significantly elevated population of cells exhibiting abnormal chitin staining, demonstrating that l PMID:34575807
- IRE1 (bifunctional endoribonuclease/protein kinase IRE1): null, classical genetics, outer mannoprotein layer of the cell wall is less electron dense; decreased cell wall thickness PMID:18971375
- MNN5 (alpha-1,2-mannosyltransferase MNN5): unspecified, classical genetics, no binding of Alcian Blue due to abnormal cell wall protein mannosylation PMID:6995454
- FPS1 (Fps1p): null, classical genetics, high pressure (25MPa), significantly stronger calcofluor white staining than wt at 25 MPa; 20-40% of cells have sharply rup PMID:37379203
- SOD1 (superoxide dismutase SOD1): null, classical genetics, null strain showed slightly thicker cell wall (~90 nm) compared to wild type (~85 nm), possibly due  PMID:20176017
- SMI1 (Smi1p): null, classical genetics, altered topography and elasticity of cell wall, as measured by atomic force microscopy PMID:20602335
- ERV14 (cornichon family protein): null, classical genetics, thinner cell wall relative to wt using transmission electron microscopy and observed during calcoflu PMID:42026727
- ERD1 (Erd1p): null, classical genetics, reduction in staining with Alcian blue as a result of reduced cell surface mannosylphosphate groups; PMID:36856724
- CWP1 (Cwp1p): null, classical genetics, decrease in cell wall thickness PMID:18281714; null, classical genetics, decrease in the content of α-glucan, but increases in the content of β-1,3 and β-1,6 glucans, and to PMID:39907841
- SET1 (histone methyltransferase SET1): null, classical genetics, 10-20% thinner walls than wild type cells PMID:9398665
- CWP2 (Cwp2p): null, classical genetics, decrease in cell wall thickness PMID:18281714
- SLA1 (cytoskeletal protein-binding protein SLA1): null, classical genetics, permissive temperature (24°C), budded cells contains aberrant multilayered, thicker cell walls PMID:10594004; overexpression, classical genetics, permissive temperature (24°C), mother cell in 48% of budded cells contains aberrant multilayered and thicker cell walls PMID:10594004; null, homozygous diploid, aberrant thickening of the walls of both unbudded and mother cells; thickening is uniform over the e PMID:10198057
- MNN4 (Mnn4p): null, classical genetics, lack of staining with alcian blue due to reduced content of mannosylphosphates PMID:9023541
- STT3 (dolichyl-diphosphooligosaccharide--protein glycosyltransferase subunit STT3): reduction of function, classical genetics, pronounced loss of outer mannoprotein layer; phenotype observed in >80% of cells PMID:14676317
- GUP1 (O-acyltransferase): null, classical genetics, some null mutant exhibit an irregular cell wall surface in addition to differences in cell wall comp PMID:17042752
- FMP45 (Fmp45p): null, classical genetics, cell wall is slightly thinner than wild type PMID:11784867
- PBR1 (putative oxidoreductase): conditional, classical genetics, β-(1,3)-glucan layer was significantly thinner in the mutant relative to wt; similar results with pb PMID:42441850
- MNN9 (mannosyltransferase complex subunit MNN9): null, classical genetics, altered topography and elasticity of cell wall, as measured by atomic force microscopy PMID:20602335
- INP53 (phosphatidylinositol-3-/phosphoinositide 5-phosphatase INP53): null, classical genetics, slightly thickened cell wall, especially in mother cell, with invaginated plasma membrane PMID:9560389
- SNF1 (AMP-activated serine/threonine-protein kinase catalytic subunit SNF1): null, classical genetics, cell wall thickness is reduced by 25%; reduction in total cell wall biomass PMID:24486034
- PRK1 (serine/threonine protein kinase PRK1): overexpression, classical genetics, ~40% of cells exhibit an aberrant cell wall morphology, including thickening and multilayered cell w PMID:11739778
- GWT1 (glucosaminyl-phosphotidylinositol O-acyltransferase): null, classical genetics, EM shows disappearance of outer layer of cell wall and a thicker inner layer than wild-type cells PMID:12753194
- SCD5 (Scd5p): conditional, classical genetics, elevated temperature (34°C), thickening of the mother cell wall PMID:12181333
- SSD1 (mRNA-binding translational repressor SSD1): null, classical genetics, cell wall appears rough and irregular PMID:11208019
- SLA2 (Sla2p): conditional, classical genetics, elevated temperature (37°C), thick cell walls with several discrete layers PMID:9285820
- FKS1 (1,3-beta-D-glucan synthase): conditional, classical genetics, elevated temperature (37°C), cell wall is thicker than usual and an abnormal layer is observed PMID:20124029; null, classical genetics, altered topography and elasticity of cell wall, as measured by atomic force microscopy PMID:20602335; null, classical genetics, increase in the thickness of the cell wall; some cell wall protrusions in the form of wrinkles when  PMID:29189912; 2 more
- ICT1 (lysophosphatidic acid acyltransferase ICT1): null, classical genetics, cell wall is amorphous and thinner compared to the thicker and neater outer layer of the cell wall i PMID:35094287
- CTS1 (chitinase): null, classical genetics, increase in the thickness of the cell wall PMID:29189912
- SLT2 (mitogen-activated serine/threonine-protein kinase SLT2): null, classical genetics, elevated temperature (37°C), clear disorganization of the cell wall PMID:8232202; null, classical genetics, permissive temperature (24°C), no significant changes in overall surface structure except for a very characteristic depression appa PMID:8232202; reduction of function, classical genetics, elevated temperature (37°C), clear disorganization of the cell wall PMID:8232202
- CHS3 (chitin synthase CHS3): null, classical genetics, altered topography and elasticity of cell wall, as measured by atomic force microscopy PMID:20602335
- MID2 (Mid2p): overexpression, classical genetics, thick cell walls PMID:11014808
- DIT1 (Dit1p): null, classical genetics, spore wall dityrosine layer is absent, hence spore wall stains with Calcofluor white PMID:32503197
- TCO89 (Tco89p): null, classical genetics PMID:22328503
- PDE2 (3',5'-cyclic-nucleotide phosphodiesterase PDE2): null, classical genetics, lyses upon hypotonic shock; exhibits enhanced transformability PMID:10974101
- DPM1 (dolichyl-phosphate beta-D-mannosyltransferase): conditional, classical genetics, semi-permissive temperature (28°C), cell wall appears thick and dispersed PMID:17397129
- HSP12 (lipid-binding protein HSP12): null, classical genetics, decrease in the content of α-glucan, but only slightly altered levels of β-1,3 and β-1,6 glucan leve PMID:39907841
- GAS1 (1,3-beta-glucanosyltransferase GAS1): null, classical genetics, altered topography and elasticity of cell wall, as measured by atomic force microscopy PMID:20602335; null, classical genetics, increase in the content of α-glucan but only slightly altered levels of β-1,3 and β-1,6 glucans and  PMID:39907841
- ECM9 (Ecm9p): null, classical genetics, cell wall is significantly thinner in the null mutant with notable structural abnormalities particul PMID:40049413

Further genes annotated to more specific terms (1):
MUB1

Child terms with annotated genes: cell wall morphology: abnormal (Calcofluor White) (1)
